# Scoliosis

Organism: Homo sapiens
Source: Harmonizome dataset DISEASES Text-mining Gene-Disease Association Evidence Scores 2025
Set type: disease
Association: gene-disease associations from automated text-mining of biomedical literature
Measurement: association by text-mining

An appreciable lateral deviation in the normally straight vertical line of the spine. (Dorland, 27th ed) (Experimental Factor Ontology, EFO_0004273)

Genes (1200):
TBX6, FBN1, NF1, ROBO3, LBX1, FXN, SMN1, SMN2, SELENON, MECP2, DMD, ADGRG6, MESP2, CKM, FBN2, CKMT2, CKMT1B, CKB, SH3TC2, COL1A2, RYR1, COL2A1, PAX1, COL1A1, POC5,
ACAN, RIPPLY2, LAMA2, MYH3, BNC2, FKBP10, CRTAP, IFITM5, IGF1, SHOX, PIEZO2, BMP2, RIN2, RUNX2, PTH, GDAP1, P3H1, KIF6, SOX9, CDKL5, MTNR1B, BGLAP, LFNG, CHRNG, RNMT,
SP7, B4GALT7, COLQ, GPAA1, TGFB1, DOCK8, PLOD1, SMAD9, MATN1, TPM2, TGFBR2, CHST14, COL9A2, TGFBR1, TMEM38B, DAG1, MYH14, FLNB, TNFSF11, COL6A1, UTRN, TRPV4, CANT1, PTK7, STAC3,
COL27A1, COL5A1, SLC2A10, COL11A2, CALM3, GDF6, COL6A2, ZNF341, TNNT3, ALB, ELN, NSD1, FGFR3, RIPPLY1, PLOD2, ECEL1, ALPL, FKBP14, SNTG1, COL3A1, PGM3, EXT1, MTM1, COL6A3, CFAP298,
FLNA, COL9A3, CHD7, LMNA, EXT2, COL9A1, CALML3, CALML6, CALML4, CALML5, BMP1, CHRNE, LEP, DYSF, MYOT, PTPN11, SLC26A2, DLL3, GDF5, INS, GAPDH, PHOSPHO1, SOST, MAGEL2, FOXG1,
TNNI2, CRP, TGFB2, GJB1, IL6, DOK7, MMP3, DNAH8, ACTA1, PIK3CA, COL10A1, COL11A1, MYH7, SMAD3, IHH, ADAMTS4, B3GALT6, XYLT1, COL5A2, TTN, KBTBD13, TGFB3, B3GAT3, STAT3, GH1,
SEC24D, FGF23, SGCA, DNM2, TPM3, GOSR2, FKRP, MFN2, GALNS, CHRND, SPP1, TNNT1, PLS3, MMP13, MEGF10, MYH8, TNFRSF11B, TRIM8, KCNJ2, GAL3ST4, RAPSN, HES7, NGLY1, CTNNB1, AKT1,
MSTN, EMC1, MTOR, CRLF1, GH2, SGCG, SLC39A8, UBE3A, ZNF469, SCN4A, ZMYND10, SHH, ACTB, GORAB, NEB, MEOX1, ACP5, KLHL40, LTBP4, MTNR1A, IGFBP3, FLNC, TMEM11, IL1B, MUSK,
ANKRD11, BGN, MYH2, MAF, CAPN3, COMP, PPIB, SERPINF1, ESR1, SERPINH1, MTMR2, CCDC78, TENT5A, HSPG2, NKX3-2, TBX1, TNF, CTSK, F2, MYOD1, FGF8, ADAMTS5, DCN, TNXB, FN1,
KIF21A, POMC, WNT1, IGHMBP2, ACTA2, FKTN, CHRNA1, CREB3L1, SLC16A2, POMT1, SNRPN, CHST3, CSH2, AJAP1, SOS1, RASA1, CSH1, LMOD3, FGD4, MSGN1, EFEMP2, GMPPB, MYLK, ADAMTS3, BMP4,
POMT2, CHRNB1, GDF3, MATN3, MYH11, SGCD, PALM2AKAP2, LTBP3, LTBP2, SPRED1, ADAMTS2, EGF, FMR1, GLB1, CACNA1S, IBSP, PAX7, PMP22, ALMS1, MBTPS2, PAX3, MYOG, SOX5, SPATA21, TTLL11,
MPZL1, CLCN7, GNPTG, AGRN, MYF5, COL12A1, PIK3C2A, ARL13B, SMAD2, DNAAF4, SPEG, CACNA1A, POLG, CC2D2A, NF2, ATP6V0A2, F3, IDUA, IDS, CCDC40, LZTR1, FGF10, ESR2, PRDM5, EMD,
FGF18, LRP5, ACE, FGF3, CEP290, TRAPPC11, PTCH1, TRAPPC2, EGR2, PHOX2A, AHDC1, NALCN, PYROXD1, LITAF, KIF7, NDN, VANGL1, SPG7, MYBPC1, MYMK, FGF4, SHOC2, MAP2K1, FBLN5, MYH6,
DLL1, XYLT2, JUN, DSTYK, NAA10, NFIX, GNAS, TBPL1, FGF17, FGF22, TPH1, BMP7, FGF9, SOX6, NPAP1, SLC35A3, ARSB, CBS, FGF16, PIEZO1, PXDN, KIF1A, FGF6, FGF5, TUBB3,
UNCX, TYK2, KLHL41, CP, SETX, EBP, PHEX, PXDNL, PIK3CG, ROBO2, TMEM67, FGF20, CLCN1, C17orf67, TPM1, RFLNA, TRPS1, SGCB, CAV3, PCNT, ALG6, FIG4, HSPB8, NPR2, FGF7,
SLC39A13, ADAMTS10, CCN6, PIK3CB, SPAST, GPT, PRX, ELP1, CLCF1, DHDDS, PIK3CD, NUS1, PAPSS2, CACNA1E, DSCAM, SRY, SSPN, SBF2, MEF2C, AANAT, ACVR1, CFTR, PRL, MYH4, PTHLH,
FGF2, SLC39A14, TRIP4, TTPA, NPPC, SMC1A, ADAMTSL2, FMOD, TBX4, IL11RA, SCN1A, GHRL, LOX, IL11, RPGRIP1L, FGFR2, ZC4H2, NOTCH2, SPG11, HRAS, DSE, SMAD4, ANO5, TP53, SYNE1,
MAPK3, NEFL, ATP4A, ACHE, MSTO1, ATP12A, MYF6, ADAMTS17, PTEN, CALM1, NIPBL, SPARC, MKRN3, DNAAF1, ATCAY, BSCL2, CASP3, PLEC, STXBP1, PITX1, TCAP, CD4, ACTN3, FGFR1, DPAGT1,
PKD2L1, PTH1R, IFNG, UNC80, IQSEC2, BDNF, POMGNT1, PLG, REEP1, MYPN, SH2B1, MMP9, IL6ST, TBL1X, NTF3, SLC10A7, CHAD, CREBBP, EGR3, ALG12, OLFML1, AFP, ATP2A1, ALPK3, IL17A,
SACS, PURA, OBSL1, TMEM216, ADIPOQ, DLX5, MRTFA, SOS2, EXTL3, BAG3, DYNC1H1, IL10, PLEK2, ARID1B, OXT, LRRC37B, PLEK, KMT2D, NFIC, SMARCB1, KIF22, CHD8, ALG2, LEPR, GNPTAB,
NRAS, LHX1, GNRH1, JAG1, CHST11, ERMARD, SIN3A, APTX, LUM, MAPK7, WNT3A, PDCD10, CUL7, DOLK, NGF, IGF2, MNX1, CFAP410, ITGA7, TMEM165, NFATC1, SRD5A3, MGAM, IGFBP2, CHN1,
DHX40, RASA2, BICD2, PAX6, GREB1L, CSGALNACT1, TTI2, SRC, TBXT, ACO2, EPO, CCDC134, MORC2, PRKG1, H3-3B, RXYLT1, ALG14, PLA1A, SIL1, GAN, SLC35D1, TSC2, NOTCH1, DNAAF2, NIPA1,
SCARF2, BCL2, NBPF20, PAX9, MYO18B, LDB3, CD34, CREB1, NRXN1, CCN2, ATP7A, GABRB3, SCN2A, PIGT, IL1A, ENG, COL4A1, NTRK1, LIFR, NPHP1, WNT4, BRAF, H3C12, P4HB, TRDN,
OFD1, SMARCA2, NAA15, TBP, WDR45, RAI1, MCIDAS, ENPP1, KRIT1, CCM2, VWF, PLXND1, ASMT, IFT88, BIN1, ATXN7, TUBA1A, OCRL, MAP2K2, TNNC2, SYNGAP1, ENTPD2, MESD, DPM3, GHR,
CFL2, FOXF1, POMGNT2, NTN1, PIK3C3, MMUT, USP9X, NOG, GFAP, H3C13, H3-4, MYH1, POMK, SI, PLEKHG5, H3-5, KCTD13, AHI1, CNTLN, TAC1, GFPT1, L1CAM, COG5, DNAH5, LEMD3,
MBTPS1, EP300, KCNA3, FERMT3, ALS2, ROBO1, PIGL, RIMS2, GUSB, NFKB1, RAB6A, CELSR2, MFAP5, KDM6A, SOX2, TOR1A, SEMA3A, OTX2, ABCC6, PYCR1, CNTNAP2, WDR62, LHX3, DNAJB6, SOX10,
ZIC2, OSTM1, EPHA4, PIGK, RAD21, TMEM184C, CRLF3, QDPR, CHSY1, BBS1, SMARCA4, SURF1, ACTN2, MED12, SLIT1, TRIP11, TWNK, SGSH, ZFYVE26, MTR, PLA2G6, SECISBP2, HIRIP3, MYBPC3, ST3GAL5,
KY, SHANK3, WNT10A, SYNC, SMAD6, BTD, HOXD8, HDAC4, CD8A, ALG13, SLC6A8, MB, ZIC3, GLI2, DPM2, LAMP2, PORCN, PLP1, ALG8, PITX2, RHOA, DNAI1, STAT1, DNAH11, SCN8A,
ARMC9, HESX1, MTHFR, DTNA, ACTG1, DNAI2, COG4, TNFRSF11A, UTP6, SOX3, CCDC8, RBM8A, COG1, LHX4, ITGB1, APP, NEFH, MTMR14, PCDH10, ALDH18A1, HIF1A, TBX5, SPTLC1, CHRD, RYR2,
RPS6KA3, BBS5, MIA3, MMP2, GLI1, TUBB4A, PRKN, KRAS, FGF13, PECAM1, GNAQ, TTR, NOTCH3, GLI3, AARS1, CNTF, PIK3R2, NOTO, MYC, TNIK, REV3L, TCIRG1, VANGL2, TRIM63, COQ8A,
TIMP1, ASXL3, COL6A5, EMC10, SLIT3, IFT172, PMM2, KCNC3, UPF3B, NIPA2, GDF2, LAMA1, DYNC2H1, MAN2B1, PREPL, THY1, KANSL1, SGMS2, DKK1, FLAD1, B3GALNT2, RYR3, KIT, PRRT2, IL17RC,
TUBB2B, QRICH1, COL13A1, GCG, ENO2, GMNC, ALG1, FST, AMH, ANKRD60, TUBGCP5, SMC3, CILP, SYT1, ERLIN2, SNAP29, UTS2R, SBF1, KAT6B, SUMF1, CXCL8, TEK, FOXC1, IGF1R, LRP6,
OSM, RUNX3, SNURF, GNE, SUFU, PPARGC1A, NDRG1, MYH13, FOXC2, FOS, FHL1, NPHP4, ZMPSTE24, LTBP1, AEBP1, SULT1C3, SLC2A1, SIM1, HPRT1, ALG3, RRAS, DMPK, ADGRG1, DPM1, NCOR1,
TCF15, GZMM, PHGDH, BAX, PTPRC, RABIF, GHRH, GPRIN1, REN, SQSTM1, PLOD3, CDH17, SST, PCDH11X, KCNQ2, DMRT2, ITK, TSEN54, WNT5A, LMBR1, PRICKLE1, BMPER, HDAC9, DNAH1, PPARG,
CAVIN1, LSM2, RHO, GP1BB, WNT16, DHTKD1, F7, COG7, ALPP, CYP27A1, MYL2, DCHS1, CDC42, IL4, HOXB1, MAPT, EFNB1, ARHGEF10, ERC2, B3GNT8, EFTUD2, BANF1, PRODH, SIM2, PAX2,
TCTN3, SMARCE1, COG6, RPGRIP1, CASQ1, LRSAM1, SUZ12, SULT1B1, CTF1, RET, VPS13B, CANX, SNCA, TCTN2, DACT1, VCP, SULT1C4, ANXA5, WIZ, LGALS4, ZSWIM8, ALPG, BCHE, SCN9A, ATRX,
SMO, EEFSEC, KDELR2, FA2H, PTGS2, TRH, FBN3, ATXN10, BET1, PRKACG, MYL3, ACO1, PROKR2, ANOS1, YARS1, GSK3B, TNPO3, MYOM1, SIRT1, ATM, RARS2, SERPINA1, EHMT1, TCTN1, GNAO1,
ITPR1, OPRM1, ATP1A3, SOX8, PANK2, SOD1, SLC34A3, SALL1, NR2F2, MMP1, RAB11A, MSX2, TIMP2, CDKN1C, BBS2, PRKACA, ALPI, PHF6, TANGO2, SNRPB, CD68, ADAMTSL4, PIGH, PRKACB, MC4R,
NPPB, SMCHD1, AGT, KIF5A, SV2A, VCL, SLC35C1, GZF1, TLN2, FURIN, GATA2, THAP1, PTN, SMARCC2, UTS2, POU1F1, HDAC8, ZNF778, GALC, SOX11, DUX4, LMX1B, FREM1, COMT, PAFAH1B1,
INVS, ASPN, WWOX, PTDSS1, KRTAP4-7, SYT2, TNMD, SGCE, ARSA, ESX1, TAB2, KAT6A, BMPR1A, ADAP2, FANCB, TSPEAR, NSDHL, DYM, POTEF, CYP27B1, PUF60, PLEKHM1, ZPR1, COL6A6, ZIC1,
GNA11, CDH7, SPINK5, NCALD, ERBIN, MEPE, PRMT9, MBD5, RERE, PDGFRB, CPLANE1, ECHS1, HINT1, TLN1, CXXC1, FAM20B, CRYAB, CDH20, RAB11FIP4, NES, MGP, TAPT1, CLPB, CELSR1, MPI,
MYBPC2, CDK5RAP2, ZNF541, FUCA1, CDKN2A, KL, TMEM150C, MN1, RETREG1, SYNE2, PACS1, DDC, FAM20C, GABRG3, SATB2, CALM2, PIK3R1, BRCA1, CCL2, SIX3, PPP2R5D, SVIL, NAGLU, MAFB, DVL1,
NEXMIF, NUCKS1, CS, AR, BMPR1B, RAB5A, WT1, MED13L, IL22, LONP1, NT5E, VRK1, PAPPA2, COL4A5, PEX7, ADSS1, GCH1, DCC, IRX1, KRTAP4-8, GRIN2B, C1S, PRKAR1A, GJB2, SDHB,
IL6R, EGFR, KCNQ1, TFRC, PLK4, SCN5A, TSEN15, CARD16, B2M, PDGFRA, IFT80, SLC9A6, THBS1, TBL1XR1, PIGA, RBPJ, GHRHR, WASHC5, FKBP1A, ALG11, GOLGA2, LIF, IKBKG, PGM1, CD44,
MSX1, CCDC39, UQCC2, MPDU1, NBAS, BMP6, SSR4, TBCD, GARS1, OBSCN, GGPS1, KMT2B, UFL1, PRUNE1, KIAA1217, PPP1R9B, HYPK, CTDP1, ATP6V1E1, SLC52A2, PIGV, ADGRG5, VCAN, GLDN, GPT2,
KIAA0586, STIM1, FOXE3, NDUFA2, ACTC1, CEP152, OAF, TLL1, EXTL2, FOXJ1, IFNA1, CD19, CCK, CCNO, HGD, ACVR2B, EXOSC3, FECH, KLF4, EVC2, GMDS, FAT4, ATXN2L, NTRK3, CSF1,
UROD, KCNJ8, NEGR1, DNAH10, KRT8, COL25A1, ATXN1, NAIP, GDF7, FUS, ANKH, DDX3X, MRAS, JPH1, KAT2B, CDH19, POSTN, RAB39B, C1R, PRG4, SLC39A6, TTC21B, TRPV1, DNALI1, NCAM1,
GREM1, FERMT1, VAMP1, ASPM, GPX3, IGFALS, SNTB1, ABCC9, CD24, FYRD1, BBS10, SYP, ERLIN1, PHOX2B, GAD1, TUBG1, ISCU, DRP2, IMMP2L, IL2, TG, SHBG, TCF20, PCNA, HES6
